Organism: Homo sapiens
Source: miEAA, miRPathDB GO Biological process mature

microRNAs (9):
hsa-miR-92b-3p, hsa-miR-148a-3p, hsa-miR-367-3p, hsa-miR-214-3p, hsa-miR-34a-5p, hsa-miR-25-3p, hsa-miR-32-5p, hsa-miR-92a-3p, hsa-miR-363-3p

microRNA set: positive regulation of IRE1-mediated unfolded protein response
